Organism: Homo sapiens
Source: miEAA, miRPathDB GO Biological process mature

microRNAs (25):
hsa-miR-125a-5p, hsa-miR-125b-5p, hsa-miR-126-3p, hsa-miR-128-3p, hsa-miR-130a-3p, hsa-miR-133b, hsa-miR-135a-5p, hsa-miR-138-5p, hsa-miR-143-3p, hsa-miR-145-5p, hsa-miR-146a-5p, hsa-miR-146b-5p, hsa-miR-199a-3p, hsa-miR-199a-5p, hsa-miR-200a-3p, hsa-miR-200a-5p, hsa-miR-200c-3p, hsa-miR-206, hsa-miR-214-3p, hsa-miR-221-3p, hsa-miR-29a-3p, hsa-miR-29b-3p, hsa-miR-34a-3p, hsa-miR-34a-5p, hsa-miR-543

microRNA set: regulation of phosphatidylinositol 3-kinase signaling
